# IRES-mediated translation initiation factor activity

Organism: Mus musculus
Source: Gene Ontology annotations
Aspect: molecular function
Evidence codes: IEA electronic annotation; ISO sequence orthology

A translation initiation factor activity that enables interaction with internal ribosome entry sites (IRESs) located within mRNA, promoting ribosome recruitment and assembly at internal initiation sites and translation initiation independent of the 5' cap structure.

Genes annotated directly (1):
- Eif2s1 (eukaryotic translation initiation factor 2, subunit 1 alpha): enables, IEA; ISO

Identifier: GO:0160297
Parent terms: is a translation initiation factor activity
